Gene set: Oculodentoosseous dysplasia dominant
Species: Homo sapiens
Database: Enrichr library Rare Diseases AutoRIF ARCHS4 Predictions
Set type: genes associated with a disease
Resource: https://amp.pharm.mssm.edu/geneshot/

Genes (200):
QSER1, IPO7, ATL2, NCAPG, UBR5, TTK, CTNND1, MED14, PRPF40A, FUBP3, XRCC5, PIK3C2A, YES1, PTPRG, ASPM, PTPN21, MACF1, BUB1B, RDX, OSBP, AGAP1, WDFY3, STRN, SMC2, TPR,
RIF1, CLCN3, ZFYVE9, SUPT16H, RGPD6, LAMC1, DSP, TASOR2, GJA4, IBSP, RBM46, CKAP5, KIF23, TOP2A, IPO5, CPSF2, SMC4, PRKDC, PTPRK, LRP4, SALL1, ARHGAP12, HECTD1, PDLIM5, HUWE1,
PTGFRN, MATR3, WNK1, ROCK2, COL4A2, GPR37, ARHGAP35, MTOR, CGNL1, JADE3, CTNNB1, LARP4, ARHGEF12, TNPO1, SLK, USO1, NCKAP1, DMP1, AFF4, PTPN11, DLGAP5, FEM1B, PCM1, ANKRD50, SPTBN1,
WWC2, KIF13A, MTUS1, SEMA6A, COL4A1, SPO11, HSP90AA1, CENPE, NAV2, PTPN13, BUB1, ECT2, MEX3C, HEY1, AFDN, MAP4, SACS, EIF4G3, CASK, KIF1B, SEPTIN2, UBE3A, CAMSAP1, CTNNA1, SFPQ,
SORT1, KIF20B, KIF5B, SASH1, ADNP2, DDX4, DEPDC1, CBX5, SLC16A1, DCAF4L1, EPB41L2, HOXD1, CSE1L, RYK, UBA2, TMEM245, SPATA22, HACD3, MEPE, FHIP1A, MYH10, PANK3, ATP2A2, BMPR2, ARHGAP5,
UNC5B, PTK2, ENAH, NUCKS1, ZYG11B, PAIP1, DLL4, ICE1, USP9X, NEO1, SMAD5, KTN1, DAZL, ARHGAP21, RAP2A, KIF4A, HSPH1, TICRR, QKI, SYNCRIP, HEATR1, APP, MYO1B, SPIN1, SPAG9,
DYNC1LI2, TANC1, SPDL1, EFNB2, KIF11, SLC41A1, FMNL2, RASAL2, RANBP2, TJP1, NEBL, DOCK1, HNRNPA2B1, EIF3A, ASCC3, FXR1, PPM1B, DST, SMARCA5, PKP4, GOLGA4, CLIC4, XPO1, TAOK1, SEPTIN10,
TEAD1, PHEX, TNRC6A, NASP, PLS3, EXOC5, SMC3, AMOTL1, COL4A5, MAPK6, EXOC6B, GPRC5B, LRP6, HNRNPU, TRIP12, FERMT2, CAMSAP2, LIFR, CANX, ADGRL2, CLOCK, MPDZ, MIB1, LRIG1, ZNF281
